GO term: NuA4 histone acetyltransferase complex
Species: Drosophila melanogaster
Database: Gene Ontology annotations
Description: A complex having histone acetylase activity on chromatin, as well as ATPase, DNA helicase and structural DNA binding activities. The complex is thought to be involved in double-strand DNA break repair. Subunits of the human complex include HTATIP/TIP60, TRRAP, RUVBL1, BUVBL2, beta-actin and BAF53/ACTL6A. In yeast, the complex has 13 subunits, including the catalytic subunit Esa1 (homologous to human Tip60).
Identifier: GO:0035267
Synonyms: TIP60 histone acetylase complex; TIP60 histone acetyltransferase complex
Parent terms: is a H4/H2A histone acetyltransferase complex
Aspect: cellular component
Evidence codes: IBA biological aspect of ancestor; IDA direct assay; IEA electronic annotation; IPI physical interaction

Genes annotated directly (16):
- Act87E (Actin 87E): part of, IDA PMID:15528408; IPI PMID:32432549
- Bap55 (Brahma associated protein 55kD): part of, IDA PMID:15528408; IPI PMID:32432549; IBA
- Brd8 (Bromodomain containing 8): part of, IDA PMID:15528408; IPI PMID:32432549; IBA
- DMAP1 (DNA methyltransferase 1 associated protein 1): part of, IDA PMID:15528408; IPI PMID:32432549; IEA; IBA
- dom (domino): part of, IDA PMID:15528408
- E(Pc) (Enhancer of Polycomb): part of, IDA PMID:15528408; IPI PMID:32432549; IEA; IBA
- Eaf6 (Esa1-associated factor 6): part of, IDA PMID:15528408; IPI PMID:32432549; IBA
- Gas41 (Gas41): part of, IDA PMID:15528408; IPI PMID:32432549; IBA
- Ing3 (Inhibitor of growth family, member 3): part of, IDA PMID:15528408; IPI PMID:32432549; IBA; IEA
- MRG15 (MORF-related gene 15): part of, IDA PMID:15528408; IPI PMID:32432549; IBA
- MrgBP (MRG/MORF4L binding protein): part of, IDA PMID:15528408; IPI PMID:32432549; IBA; IEA
- Nipped-A (Nipped-A): part of, IDA PMID:15528408; IPI PMID:32432549; IBA
- pont (pontin): part of, IDA PMID:15528408; IPI PMID:32432549
- rept (reptin): part of, IDA PMID:15528408; IPI PMID:32432549
- Tip60 (Tat interactive protein 60kDa): part of, IDA PMID:15528408; IPI PMID:32432549; IBA
- YL-1 (YL-1): part of, IPI with pont PMID:15528408; IPI PMID:32432549

Genes annotated directly: part of, IBA (5):
- CG1894 (uncharacterized protein)
- CG2652 (uncharacterized protein)
- D12 (D12)
- ear (ENL/AF9-related)
- mof (males absent on the first)
